GO term: relaxation of cardiac muscle
Species: Sus scrofa
Database: Gene Ontology annotations
Description: The process in which the extent of cardiac muscle contraction is reduced.
Identifier: GO:0055119
Parent terms: is a relaxation of muscle
Aspect: biological process
Evidence codes: IEA electronic annotation

Genes annotated directly: involved in, IEA (4):
- KCNJ2 (potassium inwardly rectifying channel subfamily J member 2)
- P2RX4 (purinergic receptor P2X 4)
- RGS2 (regulator of G protein signaling 2)
- ATP1B1 (ATPase Na+/K+ transporting subunit beta 1)
